Organism: Mus musculus
Source: DoRothEA, low-confidence levels D and E
Confidence scale: A (highest, curated) to E (lowest, predicted from motifs or co-expression)

Confidence E, positive mode of regulation (220):
2510002D24Rik, 4933405L10Rik, 4933427D14Rik, Aamdc, Acbd4, Add1, Aip, Akt3, Alkbh1, Ampd3, Amz2, Anapc16, Anks3, Apbb1, Arhgap10, Arhgef17, Arhgef25, Arl3, Arl6ip4, Bivm, Brd3os, Cacnb1, Caml, Cbx7, Ccnb1ip1,
Cdadc1, Cdipt, Cdk9, Cdkn1b, Cep68, Cers5, Cfap36, Cln5, Clpb, Commd6, Copg1, Cramp1, Crtap, Crtc3, Cry2, Cryzl1, Csnk1e, Ctsb, Ctsf, Czib, Dcp1b, Dhcr7, Dipk1b, Dnajc18, Dph7,
Dtx3, Efemp2, Efhd1, Eid2b, Eif3f, Eif3g, Eif3h, Eif3l, Eif4enif1, Emd, Enkd1, Eno2, Epc1, Ercc5, Evc2, Ezh1, Fbxo31, Fbxw4, Fcgr2b, Fcgr3, Fkbp8, Flt3l, Fmc1, Fxyd1, Gon4l,
Gprasp1, Grik5, Gtf2ird2, H2aj, H2az2, Habp4, Hand2, Helq, Hid1, Hrc, Il11ra1, Il11ra2, Ilkap, Ing1, Inpp5a, Iscu, Kank2, Kat8, Klhdc1, Lama5, Lamb2, Lgi4, Lims2, Lrch1, Lrch2,
Maf1, Magi2, Maml1, Map3k3, Map7d3, Mast2, Mecp2, Mill1, Mill2, Mob2, Mrps21, Mutyh, Naca, Nacad, Negr1, Nek9, Nenf, Nfatc4, Ngdn, Npr2, Nr2f2, Nt5c3b, Numbl, P4hb, Parl,
Parp6, Pcbp4, Pcnp, Pde1a, Pfdn5, Phf1, Phf2, Piwil4, Pkd2, Plcg1, Pou6f1, Ppif, Ppp1r3f, Prkra, Prpf3, Prrt1, Rab11fip3, Radil, Rbm47, Rgs11, Rnf180, Rnf5, Rpl14, Rpl19, Rpl22,
Rpl29, Rpl37, Rpl4, Rps25, Rps27rt, Rragb, Rras, Sarnp, Scamp2, Scmh1, Sgf29, Slc25a38, Snrpn, Sobp, Sorbs3, Spata6, Spry2, Ssbp2, St6galnac6, Stmn4, Taf3, Tars3, Tcea2, Tceal1, Terf2ip,
Thap7, Thoc1, Thyn1, Timm9, Tmem240, Tmem50b, Tmem8b, Tmod2, Tnfsf12, Tns2, Tomm7, Trpc1, Trpv4, Tsc22d1, Tspyl2, Ttf1, Tubg2, Tulp3, Uimc1, Usp13, Uvrag, Vamp2, Vdac1, Vps72, Wnt6,
Xpa, Zbtb4, Zc3h10, Zcwpw1, Zfand1, Zfp2, Zfp251, Zfp28, Zfp358, Zfp438, Zfp637, Zfp647, Zfp7, Zfp763, Zfp9, Zkscan14, Zkscan17, Zrsr2-ps1, Zscan18, Zscan21

Transcription factor: Zfp981 (zinc finger protein 981)
